# 17389037-Tab1

Organism: Homo sapiens
Source: Harmonizome dataset GeneSigDB Published Gene Signatures
Set type: PubMedID
Association: gene-PubMedID associations by PubMedID of publication reporting gene signature
Measurement: association by data aggregation

Genes (74):
- ACACB (acetyl-CoA carboxylase beta)
- ADNP (activity dependent neuroprotector homeobox)
- AFG2B (AAA ATPase AFG2B)
- ANK3 (ankyrin 3)
- ARHGEF9 (Cdc42 guanine nucleotide exchange factor 9)
- ATF3 (activating transcription factor 3)
- CCL28 (C-C motif chemokine ligand 28)
- CHML (CHM like Rab escort protein)
- CLCN3 (Cl-/H+ antiporter 3)
- COL27A1 (collagen type XXVII alpha 1 chain)
- COQ10B (coenzyme Q10B)
- CX3CL1 (C-X3-C motif chemokine ligand 1)
- CYRIA (CYFIP related Rac1 interactor A)
- DBR1 (debranching RNA lariats 1)
- DCAF8 (DDB1 and CUL4 associated factor 8)
- DCN (decorin)
- DNAH1 (dynein axonemal heavy chain 1)
- EHBP1 (EH domain binding protein 1)
- EPPK1 (epiplakin 1)
- ERI1 (exoribonuclease 1)
- EXOSC8 (exosome component 8)
- FOSB (FosB proto-oncogene, AP-1 transcription factor subunit)
- FRMD4B (FERM domain containing 4B)
- GABRP (gamma-aminobutyric acid type A receptor subunit pi)
- GALNT3 (polypeptide N-acetylgalactosaminyltransferase 3)
- GATM (glycine amidinotransferase)
- GLUD2 (glutamate dehydrogenase 2)
- KLF11 (KLF transcription factor 11)
- KRT23 (keratin 23)
- KRT6B (keratin 6B)
- LOXL1 (lysyl oxidase like 1)
- LRCH3 (leucine rich repeats and calponin homology domain containing 3)
- MAFF (MAF bZIP transcription factor F)
- MAK16 (MAK16 homolog)
- MAP4K5 (mitogen-activated protein kinase kinase kinase kinase 5)
- MBTPS2 (membrane bound transcription factor peptidase, site 2)
- MR1 (major histocompatibility complex, class I-related)
- MTAP (methylthioadenosine phosphorylase)
- MTMR4 (myotubularin related protein 4)
- MYO1D (myosin ID)
- NDFIP2 (Nedd4 family interacting protein 2)
- NR4A2 (nuclear receptor subfamily 4 group A member 2)
- PAWR (pro-apoptotic WT1 regulator)
- PBLD (phenazine biosynthesis like protein domain containing)
- PDE4DIP (phosphodiesterase 4D interacting protein)
- PHF20L1 (PHD finger protein 20 like 1)
- PLEKHS1 (pleckstrin homology domain containing S1)
- PMEPA1 (prostate transmembrane protein, androgen induced 1)
- PNMA8A (PNMA family member 8A)
- PPHLN1 (periphilin 1)
- PTX3 (pentraxin 3)
- RFXAP (regulatory factor X associated protein)
- RHOBTB3 (Rho related BTB domain containing 3)
- RIDA (reactive intermediate imine deaminase A)
- RPE (ribulose-5-phosphate-3-epimerase)
- SKP2 (S-phase kinase associated protein 2)
- SMAD5 (SMAD family member 5)
- SMG8 (SMG8 nonsense mediated mRNA decay factor)
- SMUG1 (single-strand-selective monofunctional uracil-DNA glycosylase 1)
- ST3GAL6 (ST3 beta-galactoside alpha-2,3-sialyltransferase 6)
- TIA1 (TIA1 cytotoxic granule associated RNA binding protein)
- TMPRSS3 (transmembrane serine protease 3)
- TRNT1 (tRNA nucleotidyl transferase 1)
- TSPAN5 (tetraspanin 5)
- UPK3B (uroplakin 3B)
- USP25 (ubiquitin specific peptidase 25)
- VIPAS39 (VPS33B interacting protein, apical-basolateral polarity regulator, spe-39 homolog)
- VPS13B (vacuolar protein sorting 13 homolog B)
- ZBTB8A (zinc finger and BTB domain containing 8A)
- ZNF117 (zinc finger protein 117)
- ZNF250 (zinc finger protein 250)
- ZNF823 (zinc finger protein 823)
- ZSWIM7 (zinc finger SWIM-type containing 7)
- ZYG11B (zyg-11 family member B, cell cycle regulator)

Study: PMID:17389037
Link: http://genesigdb.org/genesigdb/signaturedetail.jsp?signatureId=17389037-Tab1
